autosomal recessive chronic granulomatous disease 4
Danio rerio, Alliance of Genome Resources disease annotations

A chronic granulomatous disease characterized by autosomal recessive inheritance that has material basis in mutation in the CYBA gene on chromosome 16q24.2.

Identifier: DOID:0070193
Synonyms: autosomal recessive chronic granulomatous disease cytochrome b-negative; autosomal recessive cytochrome b-negative CGD; CGD4; CGD due to deficiency of the alpha subunit of cytochrome b; chronic granulomatous disease due to deficiency of CYBA; chronic granulomatous disease due to deficiency of the alpha subunit of cytochrome B
Parent terms: is a autosomal recessive disease; is a chronic granulomatous disease
Evidence codes: IEA electronic annotation

Associated genes (1):
- cyba (cytochrome b-245 alpha chain): implicated via orthology, IEA based on CYBA (Hsa)
